# AZLOCILLIN

Organism: Homo sapiens
Source: Probes & Drugs

Targets (6):
- PBPB: inhibitor; covalent
- CCKBR (cholecystokinin B receptor): biochemical pActivity 4.89
- GRIN1 (glutamate ionotropic receptor NMDA type subunit 1): biochemical pActivity 4.7
- MRCA: inhibitor; drug target
- PBPA: inhibitor
- PBPC: inhibitor; drug target
